# inorganic ion homeostasis

Organism: Homo sapiens
Source: Harmonizome dataset GO Biological Process Annotations 2015
Set type: biological process

Genes (496):
CUTC, PRNP, PDGFRA, SLC9A2, MTSS1, SV2A, GDF2, SFXN5, ANK1, CP, PLCG2, AVPR1A, CALR, TESMIN, APP, CLCN3, CNGB1, PDE6B, OXT, SMDT1, CCR10, STC1, CASR, SOD2, KCNJ10,
SLC4A4, PLA2G6, SLC4A10, AVPR1B, MICU2, ATP6V0A4, TRPM7, ATP2C1, CCL1, SLC11A2, RAB39A, CAV3, VDR, C7, SLC4A3, CCR4, CLN3, NEO1, NMB, CALB1, EPAS1, ANXA7, CFTR, ATP6V1F, ATP6V0E1,
MICU1, SLC46A1, SFXN2, BAX, SCNN1B, SFXN4, NMUR2, SLAMF8, ATP6V1D, FTHL17, HMOX2, SLC40A1, CCR6, ATP1A4, SLC22A17, MELTF, CCL5, GHRL, ATP6V1C1, HRC, SLC9A8, CXCR2, AGTR2, FGFR4, SLC9A4,
SLC26A3, TRPC1, DMPK, CHRM2, CCL14, SLC9A6, FTL, CYP4F12, OXTR, NEDD4L, PLN, CALCB, ATP1B3, ATOX1, RNLS, ATP6V0D2, MTF1, NOL3, TRPM8, ATP6V1H, SFXN3, HYAL2, ATP1A2, PRKACA, DRD3,
HTR2A, FXYD1, ATP12A, SLC39A13, CYP4F2, CCKBR, PICALM, NOX1, TRPC6, HTR2C, KCNA1, TFAP2B, TRPC4, UTS2, XK, CAV1, P2RY4, LPAR1, PROK2, PRKCB, HEXB, GLP1R, C3AR1, CCL23, ATP6V1C2,
CD38, SLC34A2, CCR5, CRHR1, FGF2, TRPC7, OTC, COMMD1, SLC4A11, PKD1, TRPV4, FTMT, PTGER3, GALR1, SLC9A3, OPRL1, ATP13A4, RYR2, S1PR1, DLG4, EPB42, ENPP1, SLC9A1, NPTN, LTF,
B2M, TCIRG1, TRMT10A, HRH3, SLC26A9, ATP6V1G2, XCR1, CCL21, PKD2, CHERP, CXCR3, RGN, FECH, MCUB, FXN, CDH23, GPR12, TRDN, SLC8A3, SLC4A7, FTH1, KCNK3, MC3R, FIS1, TTPA,
ANK3, CCL2, PTK2B, ATP5F1B, GPER1, TMEM165, PKHD1, DRD2, PVALB, TNFSF11, SLC31A2, EPHX2, ABCB7, XIAP, GRINA, HCRT, BDKRB1, BDH2, BMP6, CYP4A11, CCR9, CCL13, CYP11B2, PTPRC, SLC24A2,
TRPC5, ABCB6, TGM2, FBXL5, FLVCR1, SLC25A37, RAB38, CXCL13, BDKRB2, KCNH2, SCARA5, ITPR1, GPR3, TMC8, CYSLTR1, NHERF1, SLC26A4, ADRA1A, CD52, ATP1B1, LRP6, FKBP1A, GNG3, SLC7A8, SLC26A6,
ITPR3, DRD1, RXFP3, FKBP1B, SLC35G1, ATP1A3, FASLG, CCL19, CCDC22, CD55, CD40, INPP4B, UPK3A, SNCA, PSEN1, IL2, PML, SLC34A1, ABL1, SLC39A14, HEPH, ANK2, ATP6V0A1, CALCA, ATP2A2,
TMBIM6, PDK4, DDIT3, CCL7, HERPUD1, SLC30A5, ATP7B, CCL28, ATP6V1A, MT1X, ATP6AP1, CXCL12, RMDN3, TBXA2R, ATP6V0A2, SLC24A4, ABCG2, FAM20A, EDN3, MYC, TMTC2, JPH4, STEAP2, RAB20, NDFIP1,
ITGB1, CHRNA9, RYR3, RYR1, KCNMA1, S100A14, CA2, ELANE, P2RX7, ATP6V1B2, TRIM24, XCL1, CYBRD1, HTT, HIF1A, UTS2R, AGTR1, WFS1, TMPRSS6, CYP27B1, LPAR2, SLC8B1, SLC4A2, STOML2, ATP6V1G1,
GRIK2, TMEM64, SLC9A5, STIM2, SLC30A8, SFRP4, GIPR, RHAG, HRH4, SLC31A1, C5, CCR1, TMPRSS3, HPX, ATP4A, MT4, ERFE, CHP1, FGF23, KL, SFXN1, VAPB, TGFB1, EGFR, TPT1,
GNB1, P2RY1, JPH2, CACNA1A, CALB2, PLCE1, ATP2B4, HFE, CCL11, ATP6V1G3, SLC11A1, ACO1, MT2A, CLN6, BAK1, PDE6A, S1PR4, JPH1, GNAT2, GNA13, RHCG, GRIN1, BCL2, ATP6V0E2, PRKCE,
AVP, BTBD9, TBXAS1, SCO2, SOD1, JAK2, SLC4A1, EDNRA, NUBP1, STEAP1, PRKCA, PIK3CG, CCDC47, SLC4A9, BCAP31, HJV, CCR2, CD24, GALR2, DISC1, ESR1, CIB2, LPAR3, F2R, ADM,
HAMP, DRD4, ERO1A, STC2, ATP1A1, SCN7A, AGT, KDR, ALAS2, KCNA5, KEL, CACNB4, CCR8, LCK, APLP2, CLN5, CLIC4, ATP6V0D1, SLC8A1, F2RL1, RIC3, CCL3, JPH3, GNA15, TPCN2,
PSEN2, KNG1, ATP1B2, SLC34A3, CACNA1C, SLC4A8, CACNA1F, PRKN, EDN2, STEAP3, NPY2R, TRPV5, SCNN1A, SYPL2, SLC9A9, KCNJ2, TNNI3, AQP11, MCU, HTR2B, CCR3, C5AR1, CKB, STEAP4, HMOX1,
ATP6V0C, CCL8, SLC30A4, ADCYAP1, ATP2A1, CCL15, ATP6V1E2, ATP6V1E1, ATP6V1B1, SLC25A28, RAP1GDS1, SLC39A6, GCK, PTH1R, CNNM2, SLC9A7, ABCC2, SLC4A5, ARF1, GPR6, GTF2I, SLC25A27, SLC30A1, PTH, MCUR1,
CSRP3, SLC39A4, DRD5, CAMK2D, IMMT, ATP2B2, CXCR4, MT3, GCM2, GRM1, MCOLN1, GJA1, C1QTNF1, APOE, MAFG, TRPM1, IBTK, ABL2, LCN2, S1PR3, CUL5, CLDN16, EDNRB, SCNN1G, CCKAR,
TACR1, PIK3CB, NPFF, SAA1, EDN1, TAC1, F2, TF, IREB2, CCR7, TFRC, ATP7A, PPT1, CA12, ATP6V0B, TFR2, SCO1, MCHR1, CHRNA10, PDK2, RAB7A

Link: http://amigo.geneontology.org/amigo/term/GO:0098771
